Organism: Rattus norvegicus
Source: Alliance of Genome Resources disease annotations
Evidence codes: IEA electronic annotation

Associated genes (2):
- Ndufa13 (NADH:ubiquinone oxidoreductase subunit A13): implicated via orthology, IEA based on NDUFA13 (Hsa)
- Ndufa13-ps1 (NADH:ubiquinone oxidoreductase subunit A13, pseudogene 1): implicated via orthology, IEA based on NDUFA13 (Hsa)

Disease: nuclear type mitochondrial complex I deficiency 28
A nuclear type mitochondrial complex I deficiency that has material basis in homozygous or compound heterozygous mutation in the NDUFA13 gene on chromosome 19p13.11.
Identifier: DOID:0112095
Synonyms: MC1DN28
Parent terms: is a autosomal recessive disease; is a nuclear type mitochondrial complex I deficiency
